# vesicle-mediated transport

Organism: Gallus gallus
Source: Gene Ontology annotations
Aspect: biological process
Further genes annotated only to more specific terms: 488
Evidence codes: IBA biological aspect of ancestor; IEA electronic annotation; ISS sequence or structural similarity

A cellular transport process in which transported substances are moved in membrane-bounded vesicles; transported substances are enclosed in the vesicle lumen or located in the vesicle membrane. The process begins with a step that directs a substance to the forming vesicle, and includes vesicle budding and coating. Vesicles are then targeted to, and fuse with, an acceptor membrane.

Genes annotated directly (8):
- ARF5 (ADP-ribosylation factor 5): involved in, IBA; IEA
- BVES (blood vessel epicardial substance): involved in, IEA; ISS
- JAGN1 (jagunal homolog 1): involved in, IBA; IEA
- MYO5A (myosin VA): involved in, ISS
- RAB10 (RAB10, member RAS oncogene family): involved in, IEA; ISS
- RAB44 (RAB44, member RAS oncogene family): involved in, IBA; IEA
- VAMP7 (vesicle associated membrane protein 7): involved in, IEA; ISS PMID:10888671
- ZFYVE27 (zinc finger FYVE-type containing 27): involved in, IEA; IBA; ISS

Genes annotated directly: involved in, IEA (144):
A0A8V0X3M9, A0A8V0X8M6, A0A8V0XCF9, A0A8V0XCP8, A0A8V0XCV0, A0A8V0Y2X4, A0A8V0Z562, A0A8V0ZNN7, A0A8V0ZZW0, A0A8V1A5B4, A0A8V1AKJ4, ACKR4, AP1B1, AP1G1, AP1M1, AP1S2, AP2A2, AP2B1, AP2M1, AP3B1, AP3B2, AP3D1, AP3M1, AP3M2, AP4B1,
AP4E1, AP4M1, BET1, C6orf106, CCR9, CD163L, CHMP7, CLTA, CLTB, CLTC, CLTCL1, CNIH1, CNIH2, CNIH3, CNIH4, COPA, COPB1, COPB2, COPG1, COPG2, COPZ1, CUBN, ENDOU, ENPP2, FUZ,
GAPVD1, GGA1, GGA2, GGA3, GOLT1A, GOLT1B, HPS1, HPS4, ILDR1, INTU, LDLRAD1, LDLRAD3, LOC107050649, LOC107053766, LOC112529982, LOC121113258, LOC424998, LRP1, LRP1B, LRP3, LRP6, LYN, MEGF10, MEGF11, MEGF6,
MON1A, NBR1, PRICKLE1, RAB11A, RAB11FIP1, RAB11FIP2, RAB11FIP3, RAB32, RAB38, RAB7L1, RABEP1, RABGEF1, RIN2, RIN3, SCARF1, SCARF2, SCARI94, SCFD1, SEC22B, SFT2D1, SFT2D2, SFT2D3, SNX17, SPIRE1, SPIRE1L,
SPIRE2, SPTB, SPTBN2, STAB1, STBD1, STX10, STX11, STX12, STX16, STX17, STX19, STX1A, STX2, STX3, STX7, STXBP1, STXBP3, TBC1D14, TBC1D20, TBC1D23, TBC1D4, TBC1D8B, TGFBRAP1, TRAPPC4, TSNARE1,
VAMP1, VAMP2, VAMP3, VAMP4, VLDLR, VPS11, VPS13B, VPS18, VPS39, VPS41, VPS4A, VPS53, VPS54, VPS9D1, VTI1A, VTI1B, VTN, YIPF1, YKT6

Genes annotated directly: involved in, IEA; IBA (9):
AP3S2, VPS33A, AP1S3, SCFD2, VPS33B, AP3S1, VPS45, CCZ1, AP2S1

Genes annotated directly: involved in, IBA (57):
- RAB18L (ras-related protein Rab-18-B-like)
- A0A8V1AB59
- AP4S1 (adaptor related protein complex 4 sigma 1 subunit)
- RAB39A (RAB39A, member RAS oncogene family)
- ARF3 (ADP ribosylation factor 3)
- CYTH4 (cytohesin 4)
- ARFGEF3 (ARFGEF family member 3)
- GDI1 (GDP dissociation inhibitor 1)
- ARFGEF1 (ADP ribosylation factor guanine nucleotide exchange factor 1)
- TVP23A (trans-golgi network vesicle protein 23 homolog A)
- IQSEC1 (IQ motif and Sec7 domain 1)
- RAB2A (RAB2A, member RAS oncogene family)
- ARL14 (ADP ribosylation factor like GTPase 14)
- RAB17 (RAB17, member RAS oncogene family)
- TMED8 (transmembrane p24 trafficking protein family member 8)
- RAB39B (RAB39B, member RAS oncogene family)
- KIF1B (kinesin family member 1B)
- SYT17 (synaptotagmin 17)
- IQSEC3 (IQ motif and Sec7 domain 3)
- UEVLD (UEV and lactate/malate dehyrogenase domains)
- PSD3 (pleckstrin and Sec7 domain containing 3)
- SYT6 (synaptotagmin 6)
- TRIM23 (tripartite motif containing 23)
- EFCAB4B (EF-hand calcium binding domain 4B)
- NECAP1 (NECAP endocytosis associated 1)
- CYTH1 (cytohesin 1)
- BLOC1S5 (biogenesis of lysosomal organelles complex 1 subunit 5)
- ARL4A (ADP ribosylation factor like GTPase 4A)
- MAPK8IP3 (mitogen-activated protein kinase 8 interacting protein 3)
- RASEF (RAS and EF-hand domain containing)
- RAB42 (RAB42, member RAS oncogene family)
- SYT9 (synaptotagmin IX)
- SYT15 (synaptotagmin 15)
- ARL11 (ADP ribosylation factor like GTPase 11)
- KIF1A (kinesin family member 1A)
- ARL5A (ADP ribosylation factor like GTPase 5A)
- CHM (CHM, Rab escort protein 1)
- RAB30 (RAB30, member RAS oncogene family)
- CACFD1 (calcium channel flower domain containing 1)
- RAB14 (RAB14, member RAS oncogene family)
- SYT1 (synaptotagmin 1)
- ARL5B (ADP ribosylation factor like GTPase 5B)
- SYT13 (synaptotagmin 13)
- ARF1 (ADP ribosylation factor 1)
- PSD2 (pleckstrin and Sec7 domain containing 2)
- RAB22A (RAB22A, member RAS oncogene family)
- PSD (pleckstrin and Sec7 domain containing)
- RAB41 (RAB41, member RAS oncogene family)
- SYT8 (synaptotagmin 8)
- ARF4 (ADP ribosylation factor 4)
- SYT10 (synaptotagmin 10)
- ARF6 (ADP ribosylation factor 6)
- RAB36 (RAB36, member RAS oncogene family)
- SYT11 (synaptotagmin 11)
- SYT7 (synaptotagmin VII)
- PLEKHJ1 (pleckstrin homology domain containing J1)
- SYT4 (synaptotagmin 4)

Identifier: GO:0016192
Synonyms: vesicle transport; vesicular transport
Parent terms: is a transport; is a cellular process
Child terms with annotated genes: exocytosis (104); receptor-mediated endocytosis (87); vesicle budding from membrane (42); vesicle fusion (63); endosome to lysosome transport (32); endosomal transport (183); vesicle cargo loading (14); SNARE complex disassembly (2); retrograde transport, plasma membrane to Golgi (2); transcytosis (12); late endosome to vacuole transport (17); Golgi vesicle transport (199); plasma membrane to endosome transport (7); multivesicular body sorting pathway (25); vesicle uncoating (5); caveolin-mediated endocytosis (2); vesicle-mediated cholesterol transport (4); lysosome to ER cholesterol transport (3); vesicle-mediated transport to the plasma membrane (98); neurotransmitter receptor transport postsynaptic membrane to endosome (1); vesicle-mediated transport in synapse (92); mitochondrion-derived vesicle mediated transport (3); vesicle-mediated intercellular transport (1)
